Gene set: transmembrane transport (GO:0055085)
Species: Caenorhabditis elegans
Database: WormEnrichr library GO Biological Process AutoRIF Predicted zscore
Set type: genes predicted for the term from their co-expression with genes already linked to it

Genes (200):
T28D6.5, ptl-1, nep-26, lec-3, clh-2, rpy-1, bam-2, lev-10, kin-2, pghm-1, klp-4, W05H12.1, lgc-56, egl-21, W03G11.4, Y9C2UA.1, tag-180, egl-2, mapk-15, tbc-16, unc-64, jph-1, cfi-1, sem-4, K09F5.6,
plc-1, T28D6.4, unc-16, cdka-1, tyra-3, dmsr-1, T13H5.1, ZK265.7, F10E7.9, mgl-3, kin-29, unc-104, mfsd-6, tpa-1, daf-37, kvs-3, cmk-1, fmil-1, M03C11.1, sipa-1, unc-10, acy-2, ptp-1, olrn-1, gpcp-1,
sbt-1, glb-25, clip-1, kin-1, jip-1, mgl-2, sul-2, nep-11, twk-2, pll-1, glr-5, lin-2, unc-79, twk-17, syd-1, zfh-2, zag-1, gpa-7, nrsn-1, apt-9, ptp-3, rimb-1, plx-2, lad-2, acy-1,
dop-1, jnk-1, ilcr-1, DH11.5, C29H12.6, pde-1, unc-13, rhgf-1, ZK287.1, slo-2, hif-1, rgs-6, arcp-1, ncx-4, unc-18, H01G02.3, exc-7, ubc-17, nca-2, F21D12.3, Y73F8A.5, marc-5, frm-3, egl-19, lin-14,
npr-2, Y64G10A.7, unc-73, unc-53, lge-1, rig-3, trp-2, abts-3, dgk-1, nep-21, unc-14, cal-4, egl-10, H10E21.5, T12A7.2, mig-39, dmsr-8, nrx-1, egl-8, ccb-1, dop-2, snt-4, dyn-1, unc-80, prhg-1,
cah-2, frm-8, cha-1, unc-7, bug-1, cest-19, sad-1, daf-5, gbb-2, F19C6.3, seb-3, tom-1, lim-9, ida-1, srsy-2, rbf-1, frpr-9, pitp-1, unc-2, madd-4, shl-1, flp-1, unc-1, dlk-1, unc-103,
nssp-70, syg-1, F28E10.1, trk-1, kcc-2, unc-41, mpz-1, che-3, F54G2.1, B0198.3, camt-1, amt-3, unc-58, rab-3, K05F1.6, dop-5, Y54G2A.26, F32B5.7, aex-3, pdfr-1, unc-9, unc-43, C03H5.6, cpna-5, dyc-1,
F54E4.3, nhr-1, cab-1, pde-4, lgc-39, gar-2, H11E01.3, exp-2, dgk-5, inx-1, che-12, unc-36, ZC581.9, gar-3, atgp-1, max-1, slo-1, sol-1, ckr-2, qui-1, kcnl-1, glc-3, gbb-1, C26D10.6, tax-6
